Disease: Cardiac Arrhythmia
Species: Homo sapiens
Database: DisGeNET, all sources
UMLS: C0003811
Class: Disease or Syndrome

Score 0.3 or more (27):
GJA1, KCNH2, OPRK1, CACNA1C, ACE, KCNJ2, KCNE2, AGT, EDN1, HTR4, KCND3, PPP1R1A, POPDC1, CTNNA3, AVP, CACNA2D1, ESR2, GYG1, KCNE1, KCNJ8, KNG1, OPRL1, PTGS2, SLC22A5, TRH,
CNNM2, SGO1

Score 0.1 to 0.3 (163):
ADM, CD36, FKBP1B, CACNA2D2, GNAI2, KCNQ1, LMNA, OPRD1, SCN5A, SOD2, PTPN22, PIK3CA, TTR, CAV3, DMD, SCN1B, GLA, MECP2, SCN4A, TBX3, TTN, TRPM4, BMP2, CPT1A, CPT2,
NKX2-5, LAMP2, MYH6, NDUFB11, ACADM, ANK2, BRAF, CASR, ERCC8, COX7B, CREBBP, CTLA4, ELN, EP300, ERCC6, GPC4, FHL1, FOXC2, GATA1, GPC3, GNA11, GNAQ, GPX4, GSN, HADHA,
HADHB, HBB, HCCS, HFE, HLA-B, HLA-DPA1, HLA-DPB1, HMBS, HRAS, HSPG2, KRAS, LAMA2, MEFV, MT-ATP6, MT-CO3, MT-CYB, MT-ND1, MT-ND2, MT-ND4, MT-ND4L, MT-ND5, MT-ND6, MT-TE, MT-TK, MT-TL1,
MYH7, NRAS, PCCA, PCCB, PEX1, PEX6, PEX7, PEX10, PEX12, PEX13, PEX14, PHYH, PRTN3, PSMB8, PTPN11, PEX19, PEX2, PEX5, RAF1, RASA2, RIT1, RPL5, RPL11, RPL15, RPL18,
RPL26, RPL27, RPL35A, RPS7, RPS10, RPS15A, RPS17, RPS19, RPS24, RPS26, RPS27, RPS28, RPS29, RRAS, RYR2, SCNN1A, SCNN1B, SCNN1G, SOS1, SOS2, SOX10, TAFAZZIN, TNXB, TOP3A, TSC1,
TSC2, TTPA, VHL, LZTR1, NAA10, PEX3, PEX11B, PHOX2B, PEX16, FBLN5, SLC19A2, AKAP10, RPL35, POLG2, MRAS, TAB2, SYNE2, SPECC1L, LARS2, KAT6B, MTO1, WIPI2, EFEMP2, SLC40A1, TDP2,
ADA2, GDAP1, TMEM70, PEX26, SCN3B, SALL4, GTPBP3, MYLK2, TSR2, MGME1, A2ML1, HJV, KCNQ1-AS1

Score below 0.1, mostly text-mined (369):
FSD1, FSD1L, CASQ2, PAEP, PREP, HCN4, REN, PKP2, SCN10A, TBX5, CALM1, CRP, GJA5, HRC, IL6, SLC8A1, TNF, CALM2, PIK3CB, PIK3CD, PIK3CG, PITX2, PLN, TNNI3, AGTR1,
ALDH2, BIN1, CALM3, DSG2, IDS, KCNA5, KCNJ5, RYR1, SCN1A, APLN, NOS1AP, TRDN, MALAT1, ALB, BCHE, TSPO, CALR, CAT, KRIT1, CTAA1, CYBB, ATN1, DSP, EDA, EMD,
EPHA3, ERG, FLNC, GATA4, HARS1, HMGB1, IL1B, IL10, KCNK2, KCNK3, KRT7, LGALS3, LNPEP, NR3C2, P2RX7, SERPINB6, PTPA, SRSF5, SPTBN1, TAL1, TPM1, VWF, FGF23, PICALM, HGS,
HACD1, RGS6, SNAP91, KCNE3, CAP1, SORBS1, KCNQ1OT1, MMRN1, GPD1L, BRD4, SMUG1, RANGRF, SCLY, CHDH, CAMKMT, KCNK17, NLRP3, COPD, MIR206, SERPINA3, AAVS1, ACP3, ACTG1, ACTG2, ACTN2,
ADCY6, ADCYAP1, ADRB1, AKT1, AMBP, ANGPT2, APRT, KLK3, RHOA, BMAL1, ZFHX3, ATM, ATP2A2, BRCA2, VPS51, CAD, CALCR, CAMK2D, CASP1, RUNX3, CD38, CD40LG, CHI3L1, CLN3, COL4A1,
COL4A5, CSF1, CTNNB1, CUX1, CYP19A1, DCT, DECR1, SARDH, DMPK, DPP6, DRD4, DSC2, EGF, ELANE, ELK3, EPHX2, ESR1, ESRRG, ETV1, F2, FANCC, PTK2B, FBN1, FGF13, GCG,
GCLC, GNG11, GSTP1, HCLS1, HLA-DRB1, HOXD13, IL2RA, IL2RB, IL4, IL17A, ITPKB, ITPR1, ITPR3, KCNA4, KCNC4, KCND2, KCNH1, LEP, LRP6, SMAD7, MAP6, MC5R, SMCP, MEF2A, MFAP1,
MMP1, MMP3, MPO, NGF, NOS3, NTRK1, P2RX1, P2RX3, P2RX4, P2RX5, P2RY1, P2RY2, PAK1, REG3A, PCYT1A, PDE4D, PER1, PGM1, ABCB1, PLEC, PML, POMC, PRKAA2, MAPK3, MAPK9,
PTH, RAP1A, REST, S100A1, SCD, SRL, SELP, SGK1, SHOX2, PMEL, STIL, SLC6A4, SLC6A8, SLC22A2, SNRNP70, SNTA1, SOD1, SQLE, STIM1, SULT2A1, ABCC8, TACR3, TBX2, TCF3, TEAD4,
TGFB1, TGFB3, TIMP1, TNFRSF1B, TNNT2, TRPC3, TYRP1, UCP2, UGCG, VCL, VEGFA, ZAP70, SCG2, SHOC2, DYSF, KHSRP, PDE5A, CREG1, CES2, ASAP2, NR1I2, CACNA1H, TRPA1, AIP, P2RX6,
SLC33A1, ADIPOQ, HAND1, FHL5, GDF15, TBPL1, BAG3, PCLAF, SCO2, GJC1, ABCC9, TOPORS, GDF11, STX6, SIGMAR1, BET1, KLF2, RAPGEF3, MRPS30, PAPOLA, RAPGEF4, ADAMTS13, PSIP1, ACOT7, PDAP1,
TUSC2, P2RX2, SIRT1, NCS1, MMD, KCNE4, POU2F3, SIGLEC7, HSPB7, RABGEF1, SGSM3, KCNIP2, EHD4, DUOX2, CUZD1, ASAP1, TNNI3K, GP6, PRKAG2, DCDC2, MYOZ2, DUOX1, TERF2IP, KLHL24, TRPM7,
MOCOS, PDPR, MTPAP, PACC1, QRSL1, ADCY10, ZC4H2, FAM20C, CHPT1, TBX20, VARS2, SELENON, DPP10, RBM25, ACE2, POPDC2, PDF, MAPKAP1, CAAP1, ASRGL1, KCNIP4, POLR2M, SESN2, OBSCN, HOPX,
EBPL, ALG10, ESAM, TANGO2, XIRP2, RBM45, PPARGC1B, GATA5, SIRPA, ALG10B, GCOM1, CDAN1, PLB1, SPRED2, TECRL, RBM20, CAVIN1, BTBD8, ACTBL2, CAVIN4, LRRC10, MIR130A, MIR155, MIR182, MIR19B1,
MIR200C, MIR208A, MIR30A, MIR31, MIR34A, POTEKP, MIR151A, MIR448, POTEM, SNORD118, TEC, MIR208B, MIR1231, FAS-AS1, P2RX5-TAX1BP3, MYZAP, PGR-AS1, PERCC1, CERNA3
